Gene list: RALBP1
Species: Homo sapiens
Database: Harmonizome dataset Pathway Commons Protein-Protein Interactions
Description: ralA binding protein 1. RALBP1 plays a role in receptor-mediated endocytosis and is a downstream effector of the small GTP-binding protein RAL (see RALA; MIM 179550). Small G proteins, such as RAL, have GDP-bound inactive and GTP-bound active forms, which shift from the inactive to the active state through the action of RALGDS (MIM 601619), which in turn is activated by RAS (see HRAS; MIM 190020) (summary by Feig, 2003 [PubMed 12888294]).[supplied by OMIM, Nov 2010] (NCBI Entrez Gene Database, 10928)
Link: http://www.ncbi.nlm.nih.gov/gene/10928
Set type: interacting protein
Association: protein-protein associations from low-throughput or high-throughput protein-protein interaction data
Measurement: association by data aggregation

Genes (53):
- ACVR2A (activin A receptor type 2A)
- AP2A1 (adaptor related protein complex 2 subunit alpha 1)
- AP2A2 (adaptor related protein complex 2 subunit alpha 2)
- AP2M1 (adaptor related protein complex 2 subunit mu 1)
- CASP8 (caspase 8)
- CCL20 (C-C motif chemokine ligand 20)
- CCNB1 (cyclin B1)
- CDC42 (cell division cycle 42)
- CDK1 (cyclin dependent kinase 1)
- CEP57 (centrosomal protein 57)
- CPSF2 (cleavage and polyadenylation specific factor 2)
- EPN1 (epsin 1)
- FADD (Fas associated via death domain)
- GPSM1 (G protein signaling modulator 1)
- GTF3A (general transcription factor IIIA)
- HOOK2 (hook microtubule tethering protein 2)
- HSF1 (heat shock transcription factor 1)
- HSP90AA1 (heat shock protein 90 alpha family class A member 1)
- IKBKG (inhibitor of nuclear factor kappa B kinase regulatory subunit gamma)
- MAVS (mitochondrial antiviral signaling protein)
- NRF1 (nuclear respiratory factor 1)
- NUMB (NUMB endocytic adaptor protein)
- POLR2A (RNA polymerase II subunit A)
- PRKCA (protein kinase C alpha)
- RAC1 (Rac family small GTPase 1)
- RAC2 (Rac family small GTPase 2)
- RAC3 (Rac family small GTPase 3)
- RALA (RAS like proto-oncogene A)
- RALB (RAS like proto-oncogene B)
- REPS1 (RALBP1 associated Eps domain containing 1)
- REPS2 (RALBP1 associated Eps domain containing 2)
- RHOA (ras homolog family member A)
- RHOB (ras homolog family member B)
- RHOBTB1 (Rho related BTB domain containing 1)
- RHOBTB2 (Rho related BTB domain containing 2)
- RHOC (ras homolog family member C)
- RHOD (ras homolog family member D)
- RHOF (ras homolog family member F, filopodia associated)
- RHOG (ras homolog family member G)
- RHOH (ras homolog family member H)
- RHOJ (ras homolog family member J)
- RHOQ (ras homolog family member Q)
- RHOT1 (ras homolog family member T1)
- RHOT2 (ras homolog family member T2)
- RHOU (ras homolog family member U)
- RHOV (ras homolog family member V)
- SYNJ2BP (synaptojanin 2 binding protein)
- TAX1BP1 (Tax1 binding protein 1)
- TNF (tumor necrosis factor)
- TNFRSF1A (TNF receptor superfamily member 1A)
- TRAF2 (TNF receptor associated factor 2)
- UBA52 (ubiquitin A-52 residue ribosomal protein fusion product 1)
- UBC (ubiquitin C)
